Phenotype: abnormal distal visceral endoderm morphology
Species: Mus musculus
Database: Mouse Genome Informatics, Mammalian Phenotype annotations of single-gene genotypes
Description: any structural anomaly of the precursors of the anterior visceral endoderm that arises at the distal tip of the embryo
Identifier: MP:0010126
Synonyms: abnormal DVE morphology
Parent terms: is a abnormal visceral endoderm morphology
Child terms with annotated genes: absent distal visceral endoderm (2)

Genes whose perturbation gives this phenotype (3):
- Acvr1b (activin A receptor, type 1B): Acvr1b<tm1Enl>/Acvr1b<tm1Enl> PMID:9512518
- Borcs6 (BLOC-1 related complex subunit 6): Borcs6<tm1.1(KOMP)Vlcg>/Borcs6<tm1.1(KOMP)Vlcg> PMID:35726782
- Knk: Knk/Knk PMID:19877283

Further genes annotated to more specific terms (2):
Ino80, Bptf
